negative regulation of protein metabolic process
Dictyostelium discoideum, Gene Ontology annotations

Any process that stops, prevents, or reduces the frequency, rate or extent of chemical reactions and pathways involving a protein.

Identifier: GO:0051248
Synonyms: down regulation of cellular protein metabolic process; down regulation of protein metabolic process; down-regulation of cellular protein metabolic process; down-regulation of protein metabolic process; downregulation of cellular protein metabolic process; downregulation of protein metabolic process
Parent terms: is a negative regulation of macromolecule metabolic process; is a regulation of protein metabolic process
Regulates: negatively regulates protein metabolic process
Child terms with annotated genes: negative regulation of translation (21); negative regulation of protein catabolic process (3); negative regulation of proteolysis (3)
Aspect: biological process
Evidence codes: IDA direct assay

Genes annotated directly (1):
- rasG (Ras GTPase): involved in, IDA PMID:10725225

Further genes annotated to more specific terms (27):
- abcF3 (ABC transporter-related protein)
- calA (hypothetical protein)
- cf50-1 (component of the counting factor complex)
- cf50-2 (component of the counting factor complex)
- DDB_G0268244 (hypothetical protein)
- DDB_G0274959 (hypothetical protein)
- DDB_G0277761 (hypothetical protein)
- DDB_G0279309 (hypothetical protein)
- DDB_G0281319 (hypothetical protein)
- DDB_G0281363 (hypothetical protein)
- DDB_G0283065 (PEK family protein kinase)
- DDB_G0284475 (hypothetical protein)
- DDB_G0285529 (hypothetical protein)
- DDB_G0285531 (hypothetical protein)
- DDB_G0292914 (DEAD-box RNA helicase)
- ddx6 (DEAD/DEAH box helicase)
- DG1040 (hypothetical protein)
- febA (hypothetical protein)
- gpbB (hypothetical protein)
- ifkA (GCN2 subfamily protein kinase)
- ifkB (GCN2 subfamily protein kinase)
- ifkC (GCN2 subfamily protein kinase)
- psmF1 (proteasome inhibitor PI31 subunit)
- pufA (RNA binding protein)
- rpl13a (S60 ribosomal protein L13a)
- srp9 (signal recognition particle 9 kDa subunit)
- usp14 (peptidase C19 family protein)
